RNA polymerase III general transcription initiation factor activity
Caenorhabditis elegans, Gene Ontology annotations

A general transcription initiation factor activity that contributes to transcription start site selection and transcription initiation of genes transcribed by RNA polymerase III. Factors required for RNA polymerase III transcription initiation include TFIIIA, TFIIIB and TFIIIC. RNA polymerase III transcribes genes encoding short RNAs, including tRNAs, 5S rRNA, U6 snRNA, the short ncRNA component of RNases P, the mitochondrial RNA processing (MRP) RNA, the signal recognition particle SRP RNA, and in higher eukaryotes a number of micro and other small RNAs, though there is some variability across species as to whether a given small noncoding RNA is transcribed by RNA polymerase II or RNA polymerase III.

Identifier: GO:0000995
Synonyms: RNA polymerase III general initiation factor activity
Parent terms: is a general transcription initiation factor activity
Aspect: molecular function
Evidence codes: IBA biological aspect of ancestor; ISS sequence or structural similarity

Genes annotated directly (1):
- tbp-1 (TATA-box-binding protein): enables, ISS

Genes annotated directly: enables, IBA (4):
- tftc-3 (TPR_REGION domain-containing protein)
- tftc-5 (General transcription factor 3C polypeptide 5)
- brf-1 (B-related factor 1)
- tftc-1 (GTF3C1 extended winged-helix domain-containing protein)
